Regulator: KAT5 (lysine acetyltransferase 5)
Species: Homo sapiens
Database: RegNetwork

Targets (81):
ERCC1, CDC42, ESR1, PITX2, MAD2L1BP, EFNA1, BCL3, LRP1, APP, CREB1, H3-3B, NAP1L5, CCDC106, APBB1, H4C14, DLEU1, ALOX12, ZEB1, EDNRA, ATM, STAT3, ARIH2, NDUFV2, SYN1, GMPS,
C1orf174, SNRPD2, FAM135B, HDAC7, AR, HNRNPH3, GET4, MYC, ATXN1, IL2, CDK1, GEMIN7, LMNA, NFKB1, POLR3F, CBX8, CCNB1, MDM2, EP300, ETV6, CDK5RAP2, CEP126, PTPN4, BMI1, HDAC1,
PDCD5, COXFA4L2, IL9R, PLA2G4A, CSTF2, ZNF24, POLE2, GAPDH, ANTKMT, OGFOD2, CCT7, GSTO1, SNAPIN, RFLNB, HAP1, PLEKHA4, GADD45G, TP53, SAT1, TRIB3, IK, PTPRS, HDC, CRELD1, RGL2,
H2AC20, HABP4, BARD1, E2F1, CREBBP, TELO2
